superficial stratum of DTTh
Mus musculus (genes given as human orthologs), Harmonizome dataset Allen Brain Atlas Adult Mouse Brain Tissue Gene Expression Profiles

Set type: tissue
Association: gene-tissue associations by differential expression of gene across tissues
Measurement: gene expression by in situ hybridization

High expression (415):
RAB7A, NAPA, RPH3A, PTPRS, OXCT1, DCAKD, OR52B4, UQCRC2, ZMYND8, MED29, WAC, EIF4G1, BORCS5, ARL6IP1, TOP1, KLHL22, SETD3, KMT5A, TARDBP, SLC25A51, AMPH, HDAC1, ADORA1, CD109, ARL8A,
MPHOSPH10, CAMK1D, LRRN2, ZNF706, UNC5C, UMPS, NT5DC3, PDZD11, ARCN1, KLHL2, CLVS2, SLC50A1, OGFRL1, ERCC1, CCBE1, DGKI, BOK, RAMP3, TAB2, TNFRSF25, TRIT1, TAFA4, IL13RA2, GLRX2, EXTL3,
FLAD1, SLC11A1, CYB5R4, NDC80, STAG2, EZH1, FBXO21, CRTC1, SORT1, AK4, KBTBD2, TIPE3, TENT4B, RHOB, NUP35, NUP37, CERS6, CNKSR2, ERN2, FYN, IYD, IGF1R, FNDC4, ZNF277, ORAI2,
CSTF2T, ADARB2, CRLF1, ARHGEF17, SKIC2, NUDT19, MYCL, VPS13C, MYO5C, NUDT3, ST7, PKP2, PRKCD, REV1, PIP5K1A, ZNF507, HNRNPC, RABGAP1L, KLK8, SIPA1L3, MEGF9, RAB3IP, NEK1, ABHD13, DCTN2,
RAB5IF, TMEM38A, NUP85, EHD1, LATS2, PEAK1, MRPS18C, NDUFAF4, KCNQ3, RASL11A, SF3B3, GOLGA2, MTMR12, MLLT3, DGAT2, ARHGEF25, GATAD2B, SNX15, FOXK1, CTTN, UBALD2, ZSWIM4, CYP7B1, TADA1, CADM2,
KLF13, CPOX, SNRPA1, ARL1, GALNT17, ALAS1, CLSTN2, FAM91A1, MGAT4A, RPL22, SLC24A2, PPP1R21, GPR155, CPD, ADAMTS19, NFKBIZ, RGS16, QTRT1, CACNA1C, CPSF6, SMAD3, TTC13, TOMM34, SEPHS2, SOCS6,
MED17, NOL4L, NRN1, ITM2B, TMEM131, SLC7A14, ANXA6, ROBO1, EPHA7, RCC2, RELCH, TYK2, POLR2G, NSMCE3, TDRD5, TIMM29, ARHGEF26, PLEKHG1, KRT18, DCC, ARHGAP39, ERO1B, SLC25A23, CDH9, LONP1,
LRRTM4, TRHDE, PTPN4, IL1R1, SRPK1, CDK14, CEND1, AP3D1, DGKE, NDUFB7, LEF1, ST6GALNAC2, SLC39A6, DSP, PRDM15, MFN2, TRIM65, SIAH1, SH3GL1, CHST2, ANXA7, FBXW4, KCNC2, STAMBP, RNF182,
TNRC6C, MTA2, TPST1, SCAI, GATD1, PPFIA2, POP5, NSUN7, SCTR, LPL, NR4A3, BANP, PABPC1, SOCS2, THNSL1, CPNE4, CRISPLD1, PLK5, LHFPL6, NSMCE4A, SMOC2, SLC35E2B, GPC1, PSMD12, TBC1D22B,
MB21D2, TTC19, METTL8, TBP, FLNB, GPR12, ARL6IP5, AOPEP, GABBR2, SYT9, ACVR1, TMEM8B, LRRTM1, MED25, GNL2, BRINP1, DERL1, ARPC2, RAP1B, MFAP3, KDM4C, MBNL2, SAP30BP, GABRA4, SPNS2,
DCLK2, MRPL30, VWA3B, STUM, GRM1, TRIM11, EML3, SMARCC2, TBC1D22A, SAMD5, COPS7A, CDC26, TNNT1, EIF3A, MARCHF9, RAB37, KCTD6, TRPS1, VPS26C, TLCD4, DCLRE1B, PARP6, RANBP6, KCNJ13, PTPN3,
MMD2, MINDY3, FAAH, SBF1, TSC2, CBL, BAZ1B, TELO2, IRAG1, ADNP2, MYO5A, OSBPL2, AP1S1, TSPAN7, CEL, SNTA1, FBXO11, CPA3, FNIP2, RBM15, TCP11L2, BCL7A, SLC4A7, KPNA3, TM9SF3,
NEDD8, TANGO2, OR9Q1, DNAJA2, IPPK, WDR54, ITGA7, EIF4A1, YEATS4, LRTM2, AHCYL2, KCNS2, CDH24, NECTIN3, TPRG1, SYCP1, SLC36A2, BLTP2, MSL2, PTPRJ, FMN1, TBL1XR1, CRMP1, FAM110B, COMMD3,
ZNF644, CHML, DDX41, FBXL14, PSMA1, C1QL2, GSPT1, MYO9A, ADGRA1, TDO2, NPY2R, BOP1, CIITA, DDN, RSPO1, POP7, NTNG1, ZAN, MCTS1, HNRNPAB, BZW1, CYP2C9, MRPS17, GJC1, NSMF,
TAGAP, PRRC1, ISG20L2, GABRD, SLC44A5, CCDC85A, HAUS5, KATNA1, KDELR1, ARPC5, RNF114, MCUR1, FOXN2, DDAH1, EXTL2, UNC79, GSS, ZFAND2B, EDEM2, ZNF189, TUBGCP2, C11orf87, PHYH, PTOV1, GPBP1,
DHRS7B, MCU, MED13, ATG13, KCTD21, SLC9A2, FKRP, ATP2A2, GGT7, PPP3CC, SECISBP2L, RORA, COQ8A, SH3BP5, MND1, PPP4R4, ARFGAP2, INPP5A, VANGL1, ADRA1D, DHX33, ADARB1, DPM1, SUSD4, ABHD17C,
PABIR1, ELL, ZMAT4, ATRX, PCDHB8, SAFB2, SLC66A2, MAP3K12, U2AF2, PEX26, MPRIP, GBE1, PARP2, CATSPERZ, MAPK7

Low expression (382):
ETAA1, ABCC9, CCDC83, ADCY7, GNRH1, SEMA3A, ZNF516, SYCE1, UTRN, CRH, CYP7A1, ADAM33, LSM12, PCSK9, SLC47A1, MSTO1, LYZL4, PMCH, CBLC, TRIQK, CDH18, SLC25A43, RAB22A, SPATA31F1, SAXO1,
CD300LF, PAX7, NEGR1, ZNF503, SCN9A, GK5, SHH, TMEM236, SERPINI1, CHRNB1, ITGA2B, TNFSF15, SORCS1, RPAP1, CDKN1A, RHBDF1, HOXA4, STKLD1, PAX9, GHRL, RNF138, CASS4, APLF, KCNT1, NCAPG,
SLC6A3, RGS10, FGFRL1, ALDH9A1, BMP2K, TOR4A, CMTM7, S100A10, ZBED5, SCG2, HSPA13, SCAMP3, KCNH7, COQ4, SETBP1, ADGRL2, ITGA10, CDC6, PARM1, REX1BD, ARHGAP26, DNAAF6, MYL2, ESYT3, UBL5,
RNF213, ITLN1, PLIN2, CRHR1, WASHC1, HCAR2, KCNMB1, PADI4, TSHZ2, IGF1, CAMSAP3, ABHD11, CMTM4, IDO1, RAB29, GOLGA7B, RBL1, SESN3, SRMS, BRD8, GRID2, CNR1, TLX2, CAPZA3, ZSWIM3,
GRM8, GRTP1, DDIT4L, SMAD5, PLAC8, SFRP4, SLC40A1, IHH, BRCA1, ALDH1L2, C14orf180, BCL10, CAMP, RHCG, LRRC69, REST, SLC7A5, IL2RG, PENK, ARHGDIG, DLX1, CLEC1B, BEST2, IFIT1, ART5,
MAPK12, PLXNA3, DPP4, TAP2, VMO1, RIPPLY3, PPID, KLF1, BPI, CCN3, PJA1, TMBIM4, KCNC4, LGALS9B, KLHL25, GFI1, GPR85, RAX, SLCO1A2, MTHFD2, GPX7, MNX1, GMDS, FSCN3, CYTIP,
FXYD6, ERAP1, CDH7, OR5J2, LAIR1, KCNQ4, ZBTB24, NYNRIN, RXFP1, PLET1, NEUROD4, MYO1F, MINDY4, ART3, EMP3, PRKD3, OMG, TMEM64, NMUR2, FGF21, P2RY2, SARDH, CNN1, CEP68, NKG7,
RIDA, ERP29, MAP2, F2RL2, MYOT, TMC1, TMPRSS7, LMAN1L, MEST, KCNK13, EPB41L1, PCSK1N, DNAJB12, BBS10, PDSS2, SCNN1G, IZUMO1R, CNGB3, TMEM117, ERAS, SYNC, PTCD2, SLC8B1, GPHA2, C10orf71,
NTRK2, AKAP7, CROCC, RADIL, ASB4, CLEC12A, SLC22A12, CD274, COL24A1, ADAMTS1, TMEM160, RFX1, TMEM94, TNFSF13, SBNO1, SLC32A1, RHOQ, FKBP6, PATZ1, GABRG2, COL6A1, OTOF, PSMA8, GP1BB, SP7,
HAX1, PRSS50, HOXC6, HES7, GARIN5A, LGALS1, FGF19, DTX1, KCNIP1, AURKC, TNFSF18, GATA2, IGFBPL1, MYO1G, ING5, ASB12, ISG15, P2RY10, BCL6, RRM1, CLN3, IRGC, FBLN2, PCDHGA2, ITGA1,
SDF2, TMEM97, MINAR1, THAP2, HTR2A, PTGER2, PLA2G4A, GRM3, NHERF4, POU2AF3, FRS3, EHF, CTNNA3, SYTL5, GRIP2, TENT5D, GRXCR2, MC4R, TRAPPC3L, PRPH2, RDH12, PON3, ATP5IF1, MAFK, PTCHD1,
ZFP82, COL11A1, FRG1, MYOZ1, ALDH2, CDK2AP1, HECTD2, RIOK1, PCSK1, BTLA, HS3ST2, BTG4, EDEM1, WHRN, TACR3, DMTF1, CD80, CCN2, DLG1, SLC16A3, GRP, ARHGEF16, LAT2, SLC35B2, C12orf71,
LHX5, TMED4, SYT4, CERS3, CLDN9, AQP2, MAP2K3, GPR149, ETV6, AGPAT2, ADAMTS5, DUSP10, CSTF2, BHMT2, EFHD1, GPX5, RHBG, FOSL1, AP1M2, INSYN2A, APOA5, GDF5, TRIB1, HNF1A, GNG11,
IQCF1, ABCC6, LGR5, LYZL6, SLC9B2, ADAM17, TDRD6, IFT27, FOXB1, SAMD3, BNIP3L, THBD, AHRR, TNFRSF11B, ACP7, MAB21L1, ALDH1A3, PTPRT, LDOC1, HSD17B2, ICAM1, ABCB11, CD84, ZNF598, CYP39A1,
ARNT2, GAD1, UNG, TMEM91, CST5, SLC12A1, SOX5, ADGRG6, TSC22D1, TGFB1I1, CNR2, SH2D1B, ARFIP1, WT1, IQCH, MPPE1, BIRC5, SCG3, LOC100507656, OTX1, MTAP, C4orf33, ANKFN1, CFAP300, GNG4,
PRAP1, LMO2, FSCN2, GC, CFAP65, GABRA3, SRGAP3
